Organism: Drosophila melanogaster
Source: Gene Ontology annotations
Aspect: biological process
Evidence codes: IEA electronic annotation; IMP mutant phenotype

Genes annotated directly (1):
- spel1 (spellchecker1): involved in, IMP PMID:10077620; IMP PMID:11815247; IMP PMID:12150919; IEA

Further genes annotated to more specific terms (2):
CTCF indra

GO term: maintenance of DNA repeat elements
Any process involved in sustaining the fidelity and copy number of DNA repeat elements.
Identifier: GO:0043570
Parent terms: is a DNA metabolic process; is a chromosome organization
Child terms with annotated genes: maintenance of rDNA (2)
